IMP cyclohydrolase activity
Saccharomyces cerevisiae S288C, Gene Ontology annotations

Catalysis of the reaction: IMP + H2O = 5-formamido-1-(5-phosphoribosyl)imidazole-4-carboxamide.

Identifier: GO:0003937
Parent terms: is a cyclohydrolase activity
Aspect: molecular function
Evidence codes: IBA biological aspect of ancestor; IDA direct assay; IEA electronic annotation; IMP mutant phenotype; RCA reviewed computational analysis

Genes annotated directly (2):
- ADE17 (bifunctional phosphoribosylaminoimidazolecarboxamide formyltransferase/IMP cyclohydrolase ADE17): enables, IDA PMID:10877846; IMP PMID:9143321; IEA; IBA; 4 more
- ADE16 (bifunctional phosphoribosylaminoimidazolecarboxamide formyltransferase/IMP cyclohydrolase ADE16): enables, IDA PMID:10877846; IMP PMID:9143321; IEA; IBA; 4 more
